Organism: Homo sapiens
Source: miEAA, miRPathDB GO Biological process mature

microRNAs (1):
- hsa-miR-152-3p

microRNA set: negative regulation of interleukin-10 production
